Organism: Caenorhabditis elegans
Source: Gene Ontology annotations
Aspect: molecular function
Evidence codes: NAS non-traceable author statement

Complexes and other annotated entities (1):
- DNA-directed RNA polymerase III complex: enables, NAS PMID:16877568

Further genes annotated to more specific terms (6):
- brf-1 (B-related factor 1)
- snpc-3.1 (snRNA-activating protein complex subunit 3)
- snpc-3.2 (snRNA-activating protein complex subunit 3)
- snpc-3.4 (snRNA-activating protein complex subunit 3)
- snpc-4 (snRNA-activating protein complex subunit 4 homolog)
- vep-1 (Myb-like domain-containing protein)

GO term: RNA polymerase III cis-regulatory region sequence-specific DNA binding
Binding to a specific upstream regulatory DNA sequence (transcription factor recognition sequence or binding site) located in cis relative to the transcription start site (i.e., on the same strand of DNA) of a gene transcribed by RNA polymerase III. The transcribed region might be contain a single gene or a cistron containing multiple genes.
Identifier: GO:0000992
Parent terms: is a cis-regulatory region sequence-specific DNA binding; is a RNA polymerase III transcription regulatory region sequence-specific DNA binding
Child terms with annotated genes: RNA polymerase III type 3 promoter sequence-specific DNA binding (6)
